Gene set: RECOMBINANT CD40-LIGAND
Species: Homo sapiens
Database: Harmonizome dataset DGIdb Drug Targets 2026
Link: https://dgidb.org/results?searchType=drug&searchTerms=RECOMBINANT CD40-LIGAND
Set type: drug
Association: protein-drug associations by data aggregation and curation
Measurement: association by data aggregation

Genes (7):
CD83, IL15, MLANA, CD40, CDKN1B, ITGAL, PIK3CG
